Decreased Glucagon Secretion MP:0002711
Mus musculus, Enrichr library MGI Mammalian Phenotype Level 4 2024

Set type: genes associated with a phenotype
Resource: http://www.informatics.jax.org/

Genes (9):
- Cacna1e (calcium channel, voltage-dependent, R type, alpha 1E subunit)
- Chrm3 (cholinergic receptor, muscarinic 3, cardiac)
- Dbh (dopamine beta hydroxylase)
- Gper1 (G protein-coupled estrogen receptor 1)
- Il6 (interleukin 6)
- Kcnj11 (potassium inwardly rectifying channel, subfamily J, member 11)
- Nkx2-2 (NK2 homeobox 2)
- Pcsk2 (proprotein convertase subtilisin/kexin type 2)
- Snap25 (synaptosomal-associated protein 25)
